microRNA set: RP11-188C12.2
Species: Homo sapiens
Database: miEAA, NPInter mature

microRNAs (2):
- hsa-miR-494-3p
- hsa-miR-487b-3p
